NUMA1 (Homo sapiens): relations recorded in MSigDB transcription factor motif sets

NUMA1 has its expression controlled by CEBPA; E2F1; ETV4; SP1; TFDP1; ZEB1.